Organism: Drosophila melanogaster
Source: Gene Ontology annotations
Aspect: molecular function
Evidence codes: IEA electronic annotation; ISS sequence or structural similarity

Genes annotated directly (2):
- Mgat4b: enables, IEA; ISS
- Mgat4a: enables, IEA; ISS

GO term: alpha-1,3-mannosylglycoprotein 4-beta-N-acetylglucosaminyltransferase activity
Catalysis of the reaction: UDP-N-acetyl-D-glucosamine + (N-acetyl-beta-D-glucosaminyl-1,2)-alpha-D-mannosyl-1,3-(beta-N-acetyl-D-glucosaminyl-1,2-alpha-D-mannosyl-1,6)-beta-D-mannosyl-R = UDP + N-acetyl-beta-D-glucosaminyl-1,4-(N-acetyl-D-glucosaminyl-1,2)-alpha-D-mannosyl-1,3-(beta-N-acetyl-D-glucosaminyl-1,2-alpha-D-mannosyl-1,6)-beta-D-mannosyl-R.
Identifier: GO:0008454
Synonyms: alpha-1,3-mannosylglycoprotein beta-1,4-N-acetylglucosaminyltransferase activity
Parent terms: is a acetylglucosaminyltransferase activity; is a catalytic activity, acting on a glycoprotein
